Organism: Homo sapiens
Source: ChEA3 tissue library, brain
Content: genes co-expressed with the factor in samples of this tissue

Co-expressed genes (300):
BOD1P2, RP11-359P18.5, AF228730.13, ACTR3BP3, FBXW4P1, BIN2P1, CTD-2530H12.5, GSTA8P, EPGN, GK2, OR5H6, RPS3AP9, SMARCA5, SRGAP3, IGFL3, TRPC6, NCAPD2P1, RLN2, SNX18P24, ADRA2A, KRT18P23, SPRR2E, RBPJL, PPP2R2A, RP4-781L3.1,
RAB5B, PLB1, PABPC1L2B, TSPYL6, LGALS9C, DENND1B, FXR1, CYTL1, CCER1, BNIP3P11, RP11-104C4.2, TSPY14P, OR7A15P, RP11-419C19.3, RFX8, TCL1B, TIPARP, C7orf25, ATP5PBP1, RPSAP74, SNX18P13, C11orf91, THSD7B, MOSPD2, PRODH2,
FOXD4L3, EBF2, RP11-373A6.1, TRDMT1, MTMR9LP, VPS25, FNDC5, RPL12P36, MRPL32P1, CFL1P8, RP1-85D24.2, TREML4, KRT38, RP11-959F10.4, OR8G1, RPS23P10, DRD2, PNMA6A, KMT2C, SPACDR, XXBAC-BPG34I8.3, GPATCH3, CLDN24, CYLC1, CUX2,
PRDX2P3, GPCPD1, HYAL3, KLF2, RP11-447H19.2, AL353662.1, PRRC2B, FCF1P7, PCNAP3, CTD-3187F8.7, NOVA2, RPL7P40, CNOT1, CHRNA4, MKRN4P, ADAM21P1, CDK5R1, MPP3, KATNB1, PALM, GRIK5, RP11-170N16.1, RP4-764D2.1, DMPK, EVL,
SLC66A1, FBRSL1, AC138645.2, HOXC8, RLN1, SLC35E1P1, CTC-507E2.2, MAST1, SERPINB10, PPP1R3G, CALY, RNF26, CBFA2T2, AUTS2, MROH2B, GS1-259H13.7, PRR12, SULT1A3, AE000658.25, CELF5, CTC-235G5.2, REEP2, RNF157, PELI3, RPL5P31,
INA, SEPTIN3, OSR2, SHISA7, CTC-457E21.5, SFI1, C5orf58, MGRN1, PLD3, NCOR1, CIMIP5, DCUN1D2, GALNS, GPR45, FCER2, TMEM198, SYNGR3, PTGR3, POU3F1, CICP9, RAB11B, HNRNPABP1, ETV3, MEN1, PLXNA1,
IL20RB, SNCG, PITHD1, MAP1LC3A, CELF4, VAMP2, LRRC37A14P, SH3YL1, APC2, CTC-455F18.3, RP11-98D18.7, BTBD2, SLC16A11, PTPRN, MZF1, LMTK3, ATCAY, HDAC5, CPSF1, AC125232.1, RBMXP1, LLNLF-187D8.1, AP2A1, MAPT, SEZ6L2,
CACNA2D2, PRR36, MMP17, TRIOBP, GSG1L, RAI1, BASP1, ELP1, NTSR1, CDK5R2, CACNB1, LRP5L, RAB26, ADGRL1, ADAMTS10, RCAN3, TMEM59L, CCDC92, AKAP8L, TCHH, DISP2, STOML1, RAB3A, FGF13, OLIG2,
PIANP, TGFBR3L, CNTFR, MATCAP1, HNRNPA3P11, SIN3B, OR7E24, ABO, SSX6P, GP1BA, CCDC92B, ZSCAN18, SLC25A12, IDUA, MAST2, NOXA1, KLC1, RTL8C, PCSK1N, AC007325.4, CELF3, DDX53, ACHE, RHBDD2, NCALD,
RBM17P1, TBC1D9B, CEND1, GRIK4, ABCA7, NSG1, SUGP2, SHC2, RP11-647O20.1, TMEM151A, SLC25A29, SCAMP5, RTN2, TUBB2A, RHPN1, PNCK, CAMSAP3, NPDC1, UBAP1L, RP11-153M3.1, MAP2K2, MYT1L, MYO1A, UCHL1, CMIP,
AP3B2, ATP6V0E2, NACAD, YJEFN3, SBF1, ANKRD24, ASIC1, KCTD13, MAP1S, SCN3B, PLA1A, ARHGDIG, PDLIM5, IHH, MROH1, NPM1P43, SV2A, CARMIL3, EMC3-AS1, CLIP3, TELO2, ACTL6B, SNX32, LRRC4B, SCNN1D,
FAM3A, NCAM1, KLHDC4, CACNA1I, FMN2, SPRN, CHGA, P2RY8, PLXNA3, ANKRD13B, SYT7, LHFPL4, CELF1, RHOT2, TLCD3B, GOLGA2P7, TMEM132A, RAPGEFL1, ATP13A2, ACAP3, DENND3, SCAF1, PPM1J, OR10AH1P, PODXL2

Transcription factor: ZSCAN1 (zinc finger and SCAN domain containing 1)
